Organism: Homo sapiens
Source: Enrichr library ARCHS4 TFs Coexp
Set type: genes whose expression correlates most with the named gene across public RNA-seq samples
Resource: http://amp.pharm.mssm.edu/archs4

Genes (299):
ATAD3C, DCHS2, ADAMTS1, REXO1L8P, ABCC9, CSPG4, BMPR1B, NTNG1, SLC38A11, TNFRSF11B, POM121L9P, MGLL, RPL19P18, CYBRD1, P2RX2, ADGRA2, HTRA3, CCN1, LAYN, FSCN1P1, NR2F2, RGS5, SNAI2, APOLD1, CHST14,
RPL37, DSPP, SLC6A12, TEX36, PAMR1, TTYH2, RP11-84O12.2, UBB, CCDC102B, ZNF302, GPER1, HEYL, RP11-364P2.2, KCNE4, MYO1B, LAMA4, FOXL2, NT5DC2, COBLL1, CSNK1E, RP3-347M6.2, HNRNPABP1, RP11-24M17.5, FBLN5, SLC5A10,
ITIH5, DNASE1, TNN, KIRREL1, CCDC3, RP11-74M13.5, TRPC6, NRARP, OLFML2A, ADAMTS18, AC002069.5, IGFBP4, FAM43B, GEM, TNFSF13B, COL4A1, RP11-229P13.2, HEXIM1, RP11-144O23.22, C1R, SEMA5A, MXRA8, MRGPRF, DRD5, CCL2,
IRF2BPL, XXBAC-B562F10.11, JUN, PHC3, TIMP2, CYTH3, SCARF2, TBX18, RPS8, HOXC11, FKBP10, GREM1, PRKG1, SYDE1, RPL12P4, SIX1, IGFBP7, ZFHX3, TBX3, LRRC32, HMGB1P8, BTN3A2, RP11-334A14.2, EHD2, HS6ST1P1,
STUM, NOTCH3, CHRM2, MT-ATP8, SOD3, LCMT2, EI24, Z97634.3, CHST2, VDAC1P10, AC104389.1, INHCAP, NABP1, SLC25A48, RHOJ, SOD1, KCNJ8, PLPP3, FAM197Y8, PDE8A, OVOL3, PRRX2, KANK2, NTM, CEP43,
CCDC86, RP11-113I24.1, MLLT3, SLC9A1, ING1, HS3ST1, C1QTNF5, KCTD9P6, PDE8B, LAMC1, RFPL4AL1, MCAM, HS3ST4, SCAND2P, PDE7B, MARVELD2, SERPINH1, DDR2, NBL1, HSPA1A, AFAP1L2, EMILIN1, EDNRA, HEY2, FAM124A,
HOXD13, TCEAL9, FAM20A, LAMC3, CNNM2, LHFPL6, PALD1, KBTBD13, BDKRB2, MOCS1, KRT18P22, DCN, DLC1, NR2F1, PODN, GLRX3P2, OSR2, RAB12, RPL18P11, NKX3-2, FSTL1, COPS7B, SPATS2L, PLEKHA3, ZNF503,
NID1, ADGRD1, ZNF703, STARD13, RP11-325L12.3, HIC1, PLCE1, PARVA, CHSY3, PALM2AKAP2, CEMIP, KRT8P24, PCDH18, MFAP4, CDH11, RP11-958N24.2, LPAR1, LTBP4, HES1, HEPACAM, FOXD1, RRAS, AC008132.13, PDE5A, PLD5,
FBLN1, ARHGEF17, COX4I2, RP11-667M19.9, ACOT1, PHB1P18, RHOB, GUCY1A2, GJC1, ATF3, LGALS1, FN1, BPNT1, RPL30, KCNJ2, IER5L, NKX6-1, FOXC1, TWSG1, CTU1, KRT17P8, TNS3, MORC2, MARCHF6, FRZB,
FOXF1, PDGFRB, ADAM33, AL021546.6, C11orf96, NID2, UACA, H4C15, RERGL, COL6A2, FOXL1, TWIST1, VASN, KLLN, PCOLCE, ADAP2, COL6A1, TEX22, COL9A1, SLITRK5, EFEMP2, SLC12A7, P3H3, CYB5R3, UBE2S,
GPM6A, TBX5, RECK, CD248, MYO10, CALD1, NFATC4, COLEC11, MYLK, PDGFRL, FZD10, PAQR7, HMX1, MEMO1, UNC5B, MMP2, EPS8, AC037459.4, BGN, DNAJB4, PRAC2, RPL23P10, RGS16, ITGA1, RP11-707M1.1,
FAM197Y6, MAVS, ZNF414, PLXDC1, PCDHA5, RPS6KA2, PRELP, ARHGEF12, AC090958.1, NCALD, GUCY2EP, QSOX1, ATP1A2, PDILT, TMPOP1, PCDHGA6, MUSTN1, HOXA11, TWIST2, RP11-497H16.8, RASL12, GNG11, FOXS1, RBMS2

Gene set: FOXF2 human tf ARCHS4 coexpression
